Organism: Homo sapiens
Source: miEAA, miRTarBase mature

microRNAs (1):
hsa-miR-335-5p

microRNA set: TGIF2LY
